CRADD (Homo sapiens): relations recorded in MSigDB transcription factor motif sets

CRADD has its expression controlled by ETS1; ETS2; GABPA; GABPB2; LEF1.